# TG(14:0/20:5(5Z,8Z,11Z,14Z,17Z)/20:4(5Z,8Z,11Z,14Z))

Organism: Homo sapiens
Source: Harmonizome dataset HMDB Metabolites of Enzymes
Set type: metabolite
Association: protein-metabolite associations by manual literature curation
Measurement: association by literature curation

Genes (34):
PNLIPRP1 P4HB APOA4 PNPLA3 CPT1B CPT2 APOA1 SLC27A1 DGAT2 MOGAT2 APOE PLB1 APOB CD36 LIPE CETP APOC3 PNLIPRP2 LIPC MTTP APOA5 LPL CES1 DGAT1 CEL
LIPG MGLL CPT1A MOGAT3 PNPLA4 LIPA PNLIP LIPF MOGAT1

Link: http://www.hmdb.ca/metabolites/HMDB42860
